Organism: Homo sapiens
Source: ChEA3 tissue library, pancreas
Content: genes co-expressed with the factor in samples of this tissue

Co-expressed genes (300):
KCNJ6, GRIA3, PCLO, LRRTM2, CACNA1D, FAM167A, SOX5, CACNB2, NMNAT2, HYDIN2, SCN3B, GPR75, RAB3B, RNF150, DSCAM, PDE3B, GALNT13, LHFPL7, CLIP3, RGS7, HADHAP1, GNAI1, PGR, RPL7P39, AMMECR1LP1,
NRXN1, CSRNP3, MAPK10, ENPP1, MBD5, STXBP1, TENM1, ZNF571, NAV1, POU6F2, APC, ARFGEF3, CEP126, MTND5P14, A1CF, DDX3P1, UNC79, VSTM2A, CACNA1C, PDK3, RP11-289A15.1, TMEM178B, RP11-677N16.1, NFASC, AC006427.2,
ENAM, ABI2, MTMR7, ELL2, RP11-529H22.1, CLOCK, PIAS1, SERPINA10, OCLM, GRIK2, MTND1P11, GCH1, MIA2, RP11-384L8.2, CTD-2325K12.1, SCN8A, SHISA7, MYO3A, RP11-425D10.1, FGF12, VPS13C, CA10, MAPK6P3, MYO16, RPL12P20,
CYP4V2, HELZ, CALM2P2, NDUFA5P2, UHRF2P1, PRR14L, PRLR, PAK3, RP11-20I6.1, REV3L, CYP2C8, PPP2R2B, RAB3C, MTATP6P11, HS6ST3, NLGN1, HMGB3P7, RLIMP1, RP11-382B18.5, PBOV1, CABS1, AAK1, SLC10A5, MAGI2, PCM1,
SUMO2P14, RIMS2, KSR2, SNRPEP9, SPRED3, RALGPS1, TPM3P1, TSTD2, FRY, MASP2, AC069063.2, RP11-247I13.6, LONRF2, WDFY3, ATXN7, C1QTNF3-AMACR, RP1-305G21.1, KCND3, TMOD2, NPM1P30, RP11-759A9.2, RALGAPA1P1, PSMD8P1, OR2W2P, RICTOR,
PEG3, ZNF462, GPRIN3, MTND4P14, XRN1, CREB3L2, HMGB3P32, DAO, DDX18P5, NPAS3, SLC7A14, OR51H1, BSN, GPR135, PAPPA2, NF1, KCNIP1, NUTM2HP, PPP4R4, ST8SIA3, RP11-393I2.2, DYNLT3P1, RP4-791K14.2, TIAM1, TNR,
INVS, KMT2C, ACNATP, MTCO1P11, AKAP6, RP11-427P5.2, USF3, ESRRG, RP11-639F1.3, ASH1L, ARHGEF9, EPB41L3, SPIN2A, FAM135A, KLHL3, RP11-573M3.3, HSPD1P11, ZNF655, AC002400.1, NHLRC2, KCNAB1, CTA-246H3.8, CTD-2010I16.1, FRRS1L, CTXND1,
ZNF101P2, EEF1B2P7, ATP8B5P, ITPR1, UNC80, MTND4P34, RP11-1113L8.6, CACNA2D2, RP11-313C15.2, PCDHA5, MAMLD1, WNK3, RP11-713H12.2, ELAPOR1, RP11-311B14.1, DNAH6, BP-21201H5.1, OR1D2, RP5-926E3.1, FTH1P14, USP34, CNOT4, SSBP2, SETBP1, RP11-492I2.1,
RP11-814E24.3, RALGAPA1, PBX3, LRRC4, RP11-12A20.11, FRMPD3, PHF3, MLIP, GRIA2, CTA-246H3.11, PDLIM1P4, HTR1F, UPB1, ENPP2, PTH2R, PLEKHA1, TAS2R63P, FAP, SEMA3E, LRP2BP, ANKRD17, KLHL42, CHST9, SLC25A53, TBC1D30,
OLA1P1, SEPTIN3, RPS27P1, PABPC1P11, JAKMIP2, TET2, ZNF407, VEZF1, CERKL, GPATCH2L, RP4-730D4.1, RP11-493E3.1, PAX6, RP11-852E15.1, RP5-1163L11.2, AP3B2, ZDHHC14, NOL4, LCOR, RP11-537I16.2, RP11-266L9.3, RP11-317B17.4, BRAF, PCDHGA7, RAB36,
KCNC1, NPIPB6, AC131056.6, COX6CP13, RFKP1, SUPT20H, RP11-834C11.7, RP11-325E14.5, AP000687.1, ZNF382, KIAA0319, BLTP1, CDH10, CYCSP22, RSL24D1P8, TAS2R15P, MTND5P26, KIF5A, RP11-927P21.12, LATS1, CEP68, ETV1, DOP1A, TRIM2, CTD-2560C21.1,
EP300, PCDHGB3, RP11-1023L17.1, MTND2P2, PLGLB1, RP11-648L3.1, SYN1, USP45, SNTG1, MTND5P2, DENND4A, NCAM1, ZNF280B, LYG2, RP11-362B23.1, ZSWIM5, EBLN2, LSM3P4, DNAI1, RP11-112L18.1, PLPPR4, ANK2, TANC2, ASTN1, TRIM33

Transcription factor: ST18 (ST18 C2H2C-type zinc finger transcription factor)
